Set: nonhomologous end joining complex
Species: Homo sapiens
Database: Harmonizome dataset GO Cellular Component Annotations
Description: A protein complex that plays a role in DNA double-strand break repair via nonhomologous end joining. Such complexes typically contain a specialized DNA ligase (e.g. Lig4 in eukaryotes) and one or more proteins that bind to DNA ends. (Gene Ontology, GO_0070419)
Link: http://amigo.geneontology.org/amigo/term/GO:0070419
Set type: cellular component
Association: gene-cellular component associations from curated gene annotations
Measurement: association by literature curation

Genes (7):
- XRCC6 (X-ray repair cross complementing 6)
- PRKDC (protein kinase, DNA-activated, catalytic subunit)
- XRCC5 (X-ray repair cross complementing 5)
- XRCC4 (X-ray repair cross complementing 4)
- ATP23 (ATP23 metallopeptidase and ATP synthase assembly factor homolog)
- LIG4 (DNA ligase 4)
- NHEJ1 (non-homologous end joining factor 1)
